microRNA set: growth plate cartilage chondrocyte growth
Species: Homo sapiens
Database: miEAA, miRPathDB GO Biological process mature

microRNAs (1):
- hsa-miR-34c-5p
